# skeletal muscle interstitial fibrosis

Organism: Mus musculus (genes given as human orthologs)
Source: Harmonizome dataset MPO Gene-Phenotype Associations
Set type: phenotype
Association: gene-phenotype associations from phenotyping studies of knockout mice
Measurement: association by various assays depending on phenotype

formation of fibrous tissue within the interstices of skeletal muscle as a result of repair or a reactive process (Mammalian Phenotype Ontology, MP_0003851)

Genes (7):
SYT7 SGCG MBNL2 MMP14 IGHMBP2 COL6A3 LAMA2

Link: http://www.informatics.jax.org/searches/Phat.cgi?id=MP:0003851
